phospholipase C-activating serotonin receptor signaling pathway (GO:0007208)
Homo sapiens, miEAA, GO Annotations indirect mature

microRNAs (1):
hsa-miR-22-3p
